positive regulation of non-canonical Wnt signaling pathway (GO:2000052)
Homo sapiens, miEAA, GO Annotations indirect mature

microRNAs (126):
hsa-let-7b-5p, hsa-miR-10a-5p, hsa-miR-10b-5p, hsa-miR-1207-3p, hsa-miR-124-3p, hsa-miR-125a-5p, hsa-miR-125b-5p, hsa-miR-1260b, hsa-miR-127-3p, hsa-miR-1271-5p, hsa-miR-1273h-5p, hsa-miR-1293, hsa-miR-1343-3p, hsa-miR-1343-5p, hsa-miR-146a-5p, hsa-miR-146b-5p, hsa-miR-149-5p, hsa-miR-150-5p, hsa-miR-15a-5p, hsa-miR-15b-5p, hsa-miR-16-5p, hsa-miR-183-5p, hsa-miR-185-5p, hsa-miR-194-3p, hsa-miR-195-5p,
hsa-miR-197-3p, hsa-miR-1976, hsa-miR-206, hsa-miR-210-3p, hsa-miR-212-5p, hsa-miR-23a-5p, hsa-miR-23b-5p, hsa-miR-27a-3p, hsa-miR-27a-5p, hsa-miR-30b-3p, hsa-miR-30c-1-3p, hsa-miR-30c-2-3p, hsa-miR-30c-5p, hsa-miR-3150a-3p, hsa-miR-3175, hsa-miR-3187-3p, hsa-miR-3189-3p, hsa-miR-328-3p, hsa-miR-329-3p, hsa-miR-335-5p, hsa-miR-339-5p, hsa-miR-362-3p, hsa-miR-3622a-3p, hsa-miR-3622b-3p, hsa-miR-363-5p,
hsa-miR-3689a-3p, hsa-miR-3689b-3p, hsa-miR-3689c, hsa-miR-3907, hsa-miR-411-5p, hsa-miR-424-5p, hsa-miR-4268, hsa-miR-4279, hsa-miR-4292, hsa-miR-4306, hsa-miR-4435, hsa-miR-4448, hsa-miR-4483, hsa-miR-4506, hsa-miR-4519, hsa-miR-4530, hsa-miR-4644, hsa-miR-4667-5p, hsa-miR-4700-5p, hsa-miR-4701-5p, hsa-miR-4716-5p, hsa-miR-4722-3p, hsa-miR-4755-3p, hsa-miR-4781-3p, hsa-miR-497-5p,
hsa-miR-498-5p, hsa-miR-504-5p, hsa-miR-5089-5p, hsa-miR-5192, hsa-miR-548s, hsa-miR-5680, hsa-miR-582-3p, hsa-miR-588, hsa-miR-590-3p, hsa-miR-593-5p, hsa-miR-602, hsa-miR-619-5p, hsa-miR-629-5p, hsa-miR-634, hsa-miR-646, hsa-miR-6504-3p, hsa-miR-6506-5p, hsa-miR-6727-3p, hsa-miR-6731-5p, hsa-miR-6742-3p, hsa-miR-6745, hsa-miR-6747-3p, hsa-miR-6748-5p, hsa-miR-6756-5p, hsa-miR-6763-5p,
hsa-miR-6765-3p, hsa-miR-6766-5p, hsa-miR-6772-3p, hsa-miR-6778-3p, hsa-miR-6779-5p, hsa-miR-6780a-5p, hsa-miR-6783-3p, hsa-miR-6788-5p, hsa-miR-6791-5p, hsa-miR-6814-5p, hsa-miR-6825-5p, hsa-miR-6838-5p, hsa-miR-6839-3p, hsa-miR-6852-5p, hsa-miR-6878-5p, hsa-miR-6880-5p, hsa-miR-7153-5p, hsa-miR-744-5p, hsa-miR-8085, hsa-miR-8089, hsa-miR-8485, hsa-miR-877-3p, hsa-miR-887-5p, hsa-miR-939-3p, hsa-miR-939-5p,
hsa-miR-96-5p
